Capaapa
Caenorhabditis elegans, Alliance of Genome Resources curated wild-type expression

Embryonic cell of pedigree Capaapa.

Identifier: WBbt:0006711
Parent terms: is a body wall muscle cell from C lineage; is a embryonic cell; is a VLL muscle

Genes expressed here (2):
- pha-1 (F-box domain-containing protein;FTH domain-containing protein): (Nematoda Life Stage, in situ reporter) PMID:7607088
- hlh-1 (Myoblast determination protein 1 homolog): (Nematoda Life Stage, immunohistochemistry) PMID:2175254; (Nematoda Life Stage, RNA in situ) PMID:7607073
